Organism: Canis lupus familiaris
Source: Gene Ontology annotations
Aspect: biological process
Evidence codes: IEA electronic annotation

Genes annotated directly (1):
- TH (tyrosine hydroxylase): involved in, IEA

Further genes annotated to more specific terms (5):
- DAO (D-amino acid oxidase)
- DBH (dopamine beta-hydroxylase)
- MOXD1 (monooxygenase DBH like 1)
- MOXD2 (monooxygenase DBH like 2)
- TGFB2 (transforming growth factor beta 2)

GO term: catecholamine biosynthetic process
The chemical reactions and pathways resulting in the formation of any of a group of physiologically important biogenic amines that possess a catechol (3,4-dihydroxyphenyl) nucleus and are derivatives of 3,4-dihydroxyphenylethylamine.
Identifier: GO:0042423
Synonyms: catecholamine anabolism; catecholamine biosynthesis; catecholamine formation; catecholamine synthesis
Parent terms: is a catecholamine metabolic process; is a catechol-containing compound biosynthetic process; is a biogenic amine biosynthetic process
Child terms with annotated genes: dopamine biosynthetic process (3); epinephrine biosynthetic process (1); norepinephrine biosynthetic process (4)
